Organism: Drosophila melanogaster
Source: FlyBase phenotype annotations (phenotypic class, or the anatomical structure affected)

Genes whose perturbation gives this phenotype (1):
- tx (taxi): tx<1> (conditional) PMID:35597528; tx<KO-mCherry> (conditional) PMID:35597528; tx<ju-1> PMID:35597528

Phenotype: direct flight muscle motor neuron
Motor neuron that innervates a direct flight muscle.
Identifier: FBbt:00004065
Synonyms: DFMmn; wing power muscle motoneuron
Parent terms: is a flight control muscle motor neuron
